Jensen TISSUES
Organism: Homo sapiens
Source: Enrichr
Each entry lists genes or proteins expressed in a tissue or cell type.

DNAJB1, DNAJA3, TAS1R2, KLRC2, ARVCF (aa94)
LINC01587, ADCY2, AKAP5, ADCY9, ADCY7 (ac2)
ADCYAP1, RGS3, TRPC6, GNRHR, PHKA2, GNRH1, PLCB1 (alphaT3-1_cell)
BTAF1, HSA-MIR-590-5P, CSF3, CSF2, HSA-MIR-628-5P, IL3 (aml193)
RAB11FIP1, AGTR2, SPOCK2, AQP5, GRAMD2A, KCNH2 (at1_cell)
MAGEH1, GALK1, NDUFB9, RALGAPA1, KCNA2, KHK, GALK2 (b82)
BRD1, NDUFA6, NDUFB4, SLC50A1, TNFAIP2, PNRC1 (b84)
SPECC1, ST13, SH2D3A, SH2D3C, NEU2, CYTIP, PNRC1, PRSS57 (b85)
FAAP24, FANCM, TPSG1, DMTN, TMEM8B (b95.8)
SLAMF1, CEACAM3, COBL, MYBPH, CD46 (b95a)
SYT3, FAM3B, INS, MAFA, ITM2C (beta-TC3_cell)
PHF20, SH3TC2, NME3, SERPINI2, NOC2L, PHF19, MEOX2 (bp86)
CRISPLD2, NRM, PDE7A, SRL, RNF20, PARP9 (brl1)
DBR1, TP53RK, CHN1, TPM1, IDE, BUD13, RAB40AL, CHD1 (bud8)
FOSL2, JUND, ERLEC1, SNORD117, EDIL3, C2 (c83)
MIR484, RALBP1, WIF1, CYTOR, HSA-MIR-628-5P, HSA-MIR-942-5P (caki2)
NDUFA9, SETBP1, LIPI, SIRPA, DKKL1 (cc81)
PRKAR1B, CHAT, GRIK3, MNAT1, MCIDAS (chp126)
IFNA13, AGK, MX1, MX2, SHPK, RPS20, SAV1 (chse214)
RAB3D, SNORD7, RNASE10, BTN2A1, SPINT4, USE1, CFC1, CREBZF (d17)
CTSA, FANCD2, GCNT3, CRIM1, LGALS7B (d2)
ZSWIM2, TPD52, ELAC1, TPD52L2, SUOX, USE1, TPD52L1 (d36)
UGT2B10, C3orf18, PGRMC2, APC, SMOX, DSG1, PRKG1 (dg1)
UGT2B10, C3orf18, APC, UBL4A, PRKG1 (dg2)
SSB, LARP1, DMPK, SIX5, DMWD, CNBP, SRI (dm15)
S100A7A, MAP2K2, CRCT1, UBE2Q1, UBE4A, UBAP2L, UBE4B (e2)
RNU105C, EBF3, ERF, SNORA73A, ERCC6, PNN (e21)
EME1, PCDHGB7, RCL1, EME2, ERF, CMBL (em3)
ING5, KCNF1, ALDH1L2, ALDH1L1, MCM3AP, PRB2, STAP1, FGF14 (fh4)
KCNF1, FUT6, FUT9, MCM3AP, PRB2, FUT5 (fh6)
IL4, DCSTAMP, CTSK, ACP5, CD68, VTN (foreign-body_giant_cell)
TRIM31, NEGR1, ASZ1, GLUL, NIFK, ARAF, ACAT2 (free-living_state)
DDX5, OAS2, OAS3, MAPKAPK5, PCBP2, OAS1 (frhk4)
IGFALS, ZNF185, MRPS10, CACNG1, RNPC3, EFCAB8, TRMT1, KCMF1 (gh1)
GK5, CD4, CD8A, ABCF1, H2BC21 (gk1.5)
CREB3L4, GNPNAT1, PPAN, LLGL1, LDHAL6B, XYLB (gl1)
RPTOR, MPG, CPT1B, DNAJC21, COASY, CCL16 (gl6)
PRNA, SUB1, TECRL, NINL, NPTN (gp16)
RPL30, MYL2, CHRM5, SP4, F13B, ADAM8, MYL9 (hf1)
OVCH1, ZBTB17, SLC1A5, SNORA44, LSM14B, CD1C (hr5)
